# regulation of cellular response to oxidative stress

Organism: Homo sapiens
Source: miEAA, miRPathDB GO Biological process mature

microRNAs (36):
hsa-miR-1179, hsa-miR-126-3p, hsa-miR-133b, hsa-miR-138-5p, hsa-miR-144-3p, hsa-miR-144-5p, hsa-miR-155-5p, hsa-miR-181a-5p, hsa-miR-199a-3p, hsa-miR-200b-3p, hsa-miR-200c-3p, hsa-miR-206, hsa-miR-210-3p, hsa-miR-22-3p, hsa-miR-223-3p, hsa-miR-23a-3p, hsa-miR-23b-3p, hsa-miR-26b-5p, hsa-miR-27a-3p, hsa-miR-34a-3p, hsa-miR-34a-5p, hsa-miR-378a-3p, hsa-miR-378b, hsa-miR-378c, hsa-miR-378d,
hsa-miR-378e, hsa-miR-378f, hsa-miR-378h, hsa-miR-378i, hsa-miR-422a, hsa-miR-451a, hsa-miR-4638-3p, hsa-miR-494-3p, hsa-miR-625-3p, hsa-miR-6826-5p, hsa-miR-875-5p
